P00027 Heterotrimeric G protein signaling pathway Gq alpha and Go alpha mediated pathway
Mus musculus, miEAA, miRWalk Pathways mature

microRNAs (33):
mmu-let-7b-5p, mmu-let-7d-5p, mmu-miR-124-3p, mmu-miR-128-3p, mmu-miR-133a-3p, mmu-miR-133a-5p, mmu-miR-134-5p, mmu-miR-136-5p, mmu-miR-143-3p, mmu-miR-145a-5p, mmu-miR-149-5p, mmu-miR-155-5p, mmu-miR-15a-5p, mmu-miR-17-5p, mmu-miR-181a-5p, mmu-miR-190a-5p, mmu-miR-19b-3p, mmu-miR-223-3p, mmu-miR-24-3p, mmu-miR-26a-5p, mmu-miR-27b-3p, mmu-miR-297a-5p, mmu-miR-301b-3p, mmu-miR-30e-5p, mmu-miR-324-3p,
mmu-miR-340-5p, mmu-miR-34b-5p, mmu-miR-362-5p, mmu-miR-425-5p, mmu-miR-541-5p, mmu-miR-758-3p, mmu-miR-7b-5p, mmu-miR-9-5p
